Organism: Caenorhabditis elegans
Source: Alliance of Genome Resources curated wild-type expression

Genes expressed here (35):
- F44A2.3 (Lipid-binding serum glycoprotein C-terminal domain-containing protein): (Nematoda Life Stage, in situ reporter) PMID:17875205
- grd-15 (Ground-like domain-containing protein): (Nematoda Life Stage, in situ reporter) PMID:15338614
- ZK792.4 (ANK_REP_REGION domain-containing protein): (Nematoda Life Stage, in situ reporter) PMID:15338614
- srp-2 (Serpin domain-containing protein): (Nematoda Life Stage, in situ reporter) PMID:15338614
- lite-1 (High-energy light unresponsive protein 1): (Nematoda Life Stage, in situ reporter) PMID:25640076
- abt-4 (ABC transporter domain-containing protein): (Nematoda Life Stage, in situ reporter) PMID:15338614
- ant-1.4 (ADP/ATP translocase): (Nematoda Life Stage, in situ reporter) PMID:18498090
- itr-1 (Inositol 1,4,5-trisphosphate receptor itr-1): (Nematoda Life Stage, in situ reporter) PMID:11237590
- grl-6 (Ground-like domain-containing protein): (Nematoda Life Stage, in situ reporter) PMID:15338614
- unc-33 (Amidohydrolase-related domain-containing protein;Protein unc-33): (Nematoda Life Stage, in situ reporter) PMID:11493519
- enol-1 (Enolase): (Nematoda Life Stage, in situ reporter) PMID:15338614
- gon-14 (HAT C-terminal dimerization domain-containing protein): (Nematoda Life Stage, in situ reporter) PMID:15133127
- mab-31 (Male abnormal protein mab-31): (Nematoda Life Stage, in situ reporter) PMID:20687916
- srsx-30 (G-protein coupled receptors family 1 profile domain-containing protein): (Nematoda Life Stage, in situ reporter) PMID:29293491
- unc-53 (Adapter protein unc-53;Calponin-homology (CH) domain-containing protein): (Nematoda Life Stage, in situ reporter) PMID:12091307
- mir-235 (ncRNA): (Nematoda Life Stage, northern) PMID:23644454
- sru-19 (Serpentine Receptor, class U): (Nematoda Life Stage, in situ reporter) PMID:15338614
- grl-17 (Ground-like domain-containing protein): (Nematoda Life Stage, in situ reporter) PMID:15338614
- srab-8 (Serpentine Receptor, class AB (Class A-like)): (Nematoda Life Stage, in situ reporter) PMID:29293491
- grl-2 (Ground-like domain-containing protein): (Nematoda Life Stage, in situ reporter) PMID:15338614
- srh-270 (Serpentine Receptor, class H): (Nematoda Life Stage, in situ reporter) PMID:29293491
- wrt-6 (Warthog protein 6 N-product): (Nematoda Life Stage, in situ reporter) PMID:10523520
- daf-6 (SSD domain-containing protein): (Nematoda Life Stage, in situ reporter) PMID:15935778
- nas-37 (Zinc metalloproteinase nas-37): (Nematoda Life Stage, in situ reporter) PMID:15539494
- dpy-31 (Zinc metalloproteinase dpy-31): (Nematoda Life Stage, in situ reporter) PMID:15579684
- pqbp-1.1 (WW domain-containing protein): (Nematoda Life Stage, in situ reporter) PMID:15338614
- hlh-29 (BHLH domain-containing protein): (Nematoda Life Stage, in situ reporter) PMID:17258327
- rhr-1 (Ammonium transporter AmtB-like domain-containing protein): (Nematoda Life Stage, in situ reporter) PMID:15338614
- grl-10 (Ground-like domain-containing protein): (Nematoda Life Stage, in situ reporter) PMID:15338614
- ztf-16 (Zinc finger protein ztf-16): (Nematoda Life Stage, in situ reporter) PMID:22298710
- alr-1 (Homeobox ARX homolog alr-1): (Nematoda Life Stage, in situ reporter) PMID:16055504
- mask-1 (Ankyrin repeat and KH domain-containing protein mask-1;K Homology domain-containing protein): (Nematoda Life Stage, in situ reporter) PMID:15338614
- egl-19 (Voltage-dependent L-type calcium channel subunit alpha): (Nematoda Life Stage, in situ reporter) PMID:15338614
- rig-1 (neuRonal IGCAM): (Nematoda Life Stage, in situ reporter) PMID:19341471
- grl-12 (Ground-like domain-containing protein): (Nematoda Life Stage, in situ reporter) PMID:17076889

Structure: AMsoR
Amphid socket cell, right
Identifier: WBbt:0003929
Parent terms: is a amphid socket cell; part of anterior ganglion (ant); part of amphid right sensillum
